Compound: U-73122
Species: Homo sapiens
Database: Probes & Drugs

Targets (9):
- ALDH1A1 (aldehyde dehydrogenase 1 family member A1): biochemical pActivity 6.62
- ALOX15 (arachidonate 15-lipoxygenase): biochemical pActivity 4.9
- CYP2D6 (cytochrome P450 family 2 subfamily D member 6 (gene/pseudogene)): biochemical pActivity 5.0
- KMT2A (lysine methyltransferase 2A): biochemical pActivity 4.4
- LMNA (lamin A/C): biochemical pActivity 5.0
- MAPT (microtubule associated protein tau): biochemical pActivity 5.1
- MEN1 (menin 1): biochemical pActivity 4.4
- TERT (telomerase reverse transcriptase): biochemical pActivity 6.7; cellular pActivity 6.7
- TRPC2 (transient receptor potential cation channel subfamily C member 2 (pseudogene)): antagonist
